abnormality of the axillary hair
Homo sapiens, Harmonizome dataset HPO Gene-Disease Associations

Abnormality of the growth of the axillary hair. Axillary hair is part of the secondary sexual hair, which normally ensues during puberty. (Human Phenotype Ontology, HP_0100134)

Link: http://compbio.charite.de/hpoweb/showterm?id=HP:0100134
Set type: phenotype
Association: gene-phenotype associations by mapping disease genes to disease phenotypes
Measurement: association by data aggregation

Genes (10):
APOE, AR, DSC3, GJB6, LPAR6, MAP3K1, SNRPE, TBX3, TP63, ZBTB20
